# Hif1a (hypoxia inducible factor 1 subunit alpha)

Organism: Rattus norvegicus
Source: TransmiR v3, literature

Activated microRNAs (4):
- rno-mir-124-1: myocardial tissues, ChIP; PMID 37470433
- rno-mir-322: H9c2, Luciferase reporter assay; H9c2, ChIP, Luciferase reporter assay; PMID 36950834, 37566526, 26166214
- rno-mir-9a-1: PMID 24615545
- rno-mir-9a-3: PMID 24615545

Repressed microRNAs (1):
- rno-mir-20a: PC12, ChIP; PMID 36214718
